Organism: Drosophila melanogaster
Source: Alliance of Genome Resources curated wild-type expression

Genes expressed here (1):
- Mhc (Myosin heavy chain): (adult stage, RNA in situ) PMID:2071673

Structure: adult esophageal muscle cell
Muscle cell of the visceral muscle of the adult esophagus.
Identifier: FBbt:00003528
Synonyms: adult oesophageal muscle cell
Parent terms: is a adult visceral muscle cell; is a foregut muscle cell; part of adult esophagus
